Gene set: ITGAL
Species: Homo sapiens
Database: Harmonizome dataset MSigDB Cancer Gene Co-expression Modules
Description: integrin, alpha L (antigen CD11A (p180), lymphocyte function-associated antigen 1; alpha polypeptide). ITGAL encodes the integrin alpha L chain. Integrins are heterodimeric integral membrane proteins composed of an alpha chain and a beta chain. This I-domain containing alpha integrin combines with the beta 2 chain (ITGB2) to form the integrin lymphocyte function-associated antigen-1 (LFA-1), which is expressed on all leukocytes. LFA-1 plays a central role in leukocyte intercellular adhesion through interactions with its ligands, ICAMs 1-3 (intercellular adhesion molecules 1 through 3), and also functions in lymphocyte costimulatory signaling. Two transcript variants encoding different isoforms have been found for this gene. [provided by RefSeq, Jul 2008] (NCBI Entrez Gene Database, 3683)
Link: http://www.broadinstitute.org/gsea/msigdb/cards/GNF2_ITGAL
Set type: co-expressed gene
Association: gene-gene associations by co-expression of genes across collections of microarray samples
Measurement: gene expression by microarray or RNA-seq

Genes (55):
STK10, KLRB1, PRKCH, PARP8, GZMM, RAP1B, CBLB, HLA-F, STK38, PLAAT4, RIGI, ARL4C, BIN2, ABHD17A, CD96, BTN3A3, GPR65, SIGIRR, SIPA1, NPRL2, ARHGEF3, CD247, CYTIP, SUN2, LCP2,
C11orf21, JAK1, ADCY7, PTPN4, CASP8, FYN, ZAP70, CD7, BTN3A2, TMC6, RASSF1, CYTH1, PTPRC, VPS16, CLEC2B, GIMAP6, BTN3A1, SYNRG, TRAF3IP3, SEMA4D, ARHGAP45, MBNL1, KLRK1, CTSW, PTGER2,
RASGRP1, SNRK, ITGAL, DUSP2, ADGRE5
